# locomotor rhythm

Organism: Danio rerio
Source: ZFIN single-gene phenotypes, by affected structure or process
Aspect: biological process

The rhythm of the locomotor activity of an organism during its 24 hour activity cycle.

Genes whose perturbation gives this phenotype (8):
- bhlhe40 (basic helix-loop-helix family, member e40): (process quality) WT + MO1-bhlhe40 ZDB-PUB-140318-7
- bsx (brain specific homeobox): (amplitude) bsx<m1376/m1376> (AB/TL) ZDB-PUB-220308-6; (decreased magnitude) bsx<m1376/m1376> (AB/TL) ZDB-PUB-220308-6
- camk1gb (calcium/calmodulin dependent protein kinase IGb): (decreased process quality) WT + MO1-camk1gb ZDB-PUB-130110-10
- ints1 (integrator complex subunit 1): (process quality) ints1<tlv14/tlv14> ZDB-PUB-240828-5; (process quality) ints1<tlv13/tlv13> ZDB-PUB-240828-5
- lepa (leptin a): (process quality) lepa<cy50/cy50> ZDB-PUB-181216-4
- nr1d1 (nuclear receptor subfamily 1, group d, member 1): (delayed) nr1d1<sus010/sus010> ZDB-PUB-160514-12
- per2 (period circadian clock 2): (process quality) WT + MO2-per2 ZDB-PUB-140318-7
- stxbp1a (syntaxin binding protein 1a): (disrupted) stxbp1a<s3000/s3000> (WIK) ZDB-PUB-160311-4

Identifier: GO:0045475
Parent terms: is a locomotory behavior; is a circadian behavior
